Organism: Homo sapiens
Source: miEAA, GO Annotations indirect mature

microRNAs (458):
hsa-let-7a-5p, hsa-let-7b-5p, hsa-let-7e-5p, hsa-miR-1-3p, hsa-miR-101-3p, hsa-miR-106b-5p, hsa-miR-10a-3p, hsa-miR-1184, hsa-miR-1205, hsa-miR-1225-3p, hsa-miR-1226-3p, hsa-miR-122b-3p, hsa-miR-1233-3p, hsa-miR-1233-5p, hsa-miR-1237-5p, hsa-miR-124-3p, hsa-miR-1247-3p, hsa-miR-1252-3p, hsa-miR-1252-5p, hsa-miR-126-5p, hsa-miR-1260a, hsa-miR-1260b, hsa-miR-1262, hsa-miR-127-5p, hsa-miR-1273h-5p,
hsa-miR-1281, hsa-miR-1284, hsa-miR-1301-3p, hsa-miR-1304-3p, hsa-miR-1307-3p, hsa-miR-130b-3p, hsa-miR-132-3p, hsa-miR-1343-3p, hsa-miR-137-3p, hsa-miR-139-5p, hsa-miR-142-3p, hsa-miR-1468-3p, hsa-miR-146a-5p, hsa-miR-148b-3p, hsa-miR-149-3p, hsa-miR-149-5p, hsa-miR-150-3p, hsa-miR-155-5p, hsa-miR-15a-5p, hsa-miR-15b-5p, hsa-miR-16-5p, hsa-miR-17-3p, hsa-miR-17-5p, hsa-miR-181a-5p, hsa-miR-1827,
hsa-miR-183-3p, hsa-miR-185-3p, hsa-miR-185-5p, hsa-miR-186-5p, hsa-miR-18a-3p, hsa-miR-1908-3p, hsa-miR-190a-3p, hsa-miR-1910-3p, hsa-miR-192-5p, hsa-miR-193a-3p, hsa-miR-193b-3p, hsa-miR-195-5p, hsa-miR-196a-5p, hsa-miR-1976, hsa-miR-199a-3p, hsa-miR-199b-3p, hsa-miR-2053, hsa-miR-20a-5p, hsa-miR-20b-5p, hsa-miR-21-3p, hsa-miR-21-5p, hsa-miR-2115-3p, hsa-miR-215-5p, hsa-miR-218-5p, hsa-miR-22-3p,
hsa-miR-221-3p, hsa-miR-2276-3p, hsa-miR-23a-3p, hsa-miR-23a-5p, hsa-miR-23b-3p, hsa-miR-23b-5p, hsa-miR-24-3p, hsa-miR-2467-3p, hsa-miR-25-3p, hsa-miR-26b-5p, hsa-miR-296-3p, hsa-miR-29c-3p, hsa-miR-30a-5p, hsa-miR-30b-3p, hsa-miR-30c-1-3p, hsa-miR-30c-2-3p, hsa-miR-3117-5p, hsa-miR-3120-3p, hsa-miR-3122, hsa-miR-3129-5p, hsa-miR-3133, hsa-miR-3148, hsa-miR-3150b-3p, hsa-miR-3156-5p, hsa-miR-3158-5p,
hsa-miR-3185, hsa-miR-3190-3p, hsa-miR-3190-5p, hsa-miR-3199, hsa-miR-32-5p, hsa-miR-320a-3p, hsa-miR-320b, hsa-miR-323a-5p, hsa-miR-325, hsa-miR-329-3p, hsa-miR-329-5p, hsa-miR-335-5p, hsa-miR-337-3p, hsa-miR-342-5p, hsa-miR-3529-5p, hsa-miR-3606-3p, hsa-miR-3612, hsa-miR-3613-3p, hsa-miR-3614-3p, hsa-miR-362-3p, hsa-miR-3622a-5p, hsa-miR-363-3p, hsa-miR-365a-5p, hsa-miR-365b-5p, hsa-miR-3660,
hsa-miR-3667-3p, hsa-miR-367-3p, hsa-miR-3672, hsa-miR-3689a-3p, hsa-miR-3689b-3p, hsa-miR-3689c, hsa-miR-3691-3p, hsa-miR-3714, hsa-miR-371a-5p, hsa-miR-376a-2-5p, hsa-miR-376a-5p, hsa-miR-377-5p, hsa-miR-379-5p, hsa-miR-382-5p, hsa-miR-383-3p, hsa-miR-3911, hsa-miR-3913-5p, hsa-miR-3919, hsa-miR-3922-5p, hsa-miR-3923, hsa-miR-3926, hsa-miR-3929, hsa-miR-3941, hsa-miR-3973, hsa-miR-423-3p,
hsa-miR-424-3p, hsa-miR-4256, hsa-miR-4257, hsa-miR-4258, hsa-miR-4259, hsa-miR-4269, hsa-miR-4282, hsa-miR-4283, hsa-miR-4284, hsa-miR-4294, hsa-miR-4297, hsa-miR-4306, hsa-miR-4318, hsa-miR-4422, hsa-miR-4426, hsa-miR-4428, hsa-miR-4432, hsa-miR-4433a-3p, hsa-miR-4433b-3p, hsa-miR-4434, hsa-miR-4436b-5p, hsa-miR-4437, hsa-miR-4438, hsa-miR-4447, hsa-miR-4448,
hsa-miR-4452, hsa-miR-4466, hsa-miR-4472, hsa-miR-4477a, hsa-miR-4478, hsa-miR-4485-5p, hsa-miR-4488, hsa-miR-450a-1-3p, hsa-miR-4516, hsa-miR-4526, hsa-miR-4531, hsa-miR-4537, hsa-miR-455-3p, hsa-miR-4638-5p, hsa-miR-4639-5p, hsa-miR-4644, hsa-miR-4647, hsa-miR-4649-3p, hsa-miR-4651, hsa-miR-4659a-5p, hsa-miR-4659b-5p, hsa-miR-4662a-3p, hsa-miR-4662b, hsa-miR-4664-5p, hsa-miR-4665-3p,
hsa-miR-4668-5p, hsa-miR-4675, hsa-miR-4685-5p, hsa-miR-4689, hsa-miR-4697-5p, hsa-miR-4699-3p, hsa-miR-4701-3p, hsa-miR-4704-5p, hsa-miR-4710, hsa-miR-4722-3p, hsa-miR-4722-5p, hsa-miR-4728-5p, hsa-miR-4741, hsa-miR-4743-5p, hsa-miR-4746-3p, hsa-miR-4753-5p, hsa-miR-4762-3p, hsa-miR-4767, hsa-miR-4768-3p, hsa-miR-4772-3p, hsa-miR-4776-3p, hsa-miR-4784, hsa-miR-4786-3p, hsa-miR-4786-5p, hsa-miR-4793-3p,
hsa-miR-4798-3p, hsa-miR-4802-3p, hsa-miR-484, hsa-miR-485-5p, hsa-miR-486-3p, hsa-miR-489-3p, hsa-miR-493-5p, hsa-miR-495-3p, hsa-miR-495-5p, hsa-miR-498-5p, hsa-miR-5001-3p, hsa-miR-500a-3p, hsa-miR-504-5p, hsa-miR-508-5p, hsa-miR-5089-5p, hsa-miR-511-5p, hsa-miR-513a-3p, hsa-miR-513c-3p, hsa-miR-514a-3p, hsa-miR-514b-3p, hsa-miR-5186, hsa-miR-5195-5p, hsa-miR-5197-3p, hsa-miR-519d-3p, hsa-miR-532-5p,
hsa-miR-539-5p, hsa-miR-544a, hsa-miR-548a-5p, hsa-miR-548ab, hsa-miR-548ac, hsa-miR-548ad-5p, hsa-miR-548ae-3p, hsa-miR-548ae-5p, hsa-miR-548ag, hsa-miR-548ah-3p, hsa-miR-548ai, hsa-miR-548aj-3p, hsa-miR-548aj-5p, hsa-miR-548ak, hsa-miR-548am-3p, hsa-miR-548am-5p, hsa-miR-548ao-5p, hsa-miR-548ap-5p, hsa-miR-548aq-3p, hsa-miR-548aq-5p, hsa-miR-548ar-5p, hsa-miR-548as-3p, hsa-miR-548as-5p, hsa-miR-548au-5p, hsa-miR-548aw,
hsa-miR-548ax, hsa-miR-548ay-5p, hsa-miR-548b-5p, hsa-miR-548ba, hsa-miR-548bb-3p, hsa-miR-548bb-5p, hsa-miR-548c-3p, hsa-miR-548c-5p, hsa-miR-548d-3p, hsa-miR-548d-5p, hsa-miR-548e-5p, hsa-miR-548f-5p, hsa-miR-548g-5p, hsa-miR-548h-3p, hsa-miR-548h-5p, hsa-miR-548i, hsa-miR-548j-3p, hsa-miR-548j-5p, hsa-miR-548m, hsa-miR-548o-5p, hsa-miR-548s, hsa-miR-548w, hsa-miR-548x-3p, hsa-miR-548x-5p, hsa-miR-548y,
hsa-miR-548z, hsa-miR-551b-5p, hsa-miR-5571-5p, hsa-miR-5581-5p, hsa-miR-5582-3p, hsa-miR-5589-3p, hsa-miR-559, hsa-miR-5590-5p, hsa-miR-5591-3p, hsa-miR-562, hsa-miR-5680, hsa-miR-5683, hsa-miR-5688, hsa-miR-5697, hsa-miR-570-5p, hsa-miR-5703, hsa-miR-571, hsa-miR-576-3p, hsa-miR-577, hsa-miR-603, hsa-miR-605-3p, hsa-miR-6077, hsa-miR-6079, hsa-miR-608, hsa-miR-6085,
hsa-miR-6086, hsa-miR-6089, hsa-miR-6124, hsa-miR-6129, hsa-miR-615-3p, hsa-miR-619-3p, hsa-miR-619-5p, hsa-miR-628-3p, hsa-miR-642a-3p, hsa-miR-642b-3p, hsa-miR-643, hsa-miR-6499-3p, hsa-miR-650, hsa-miR-6504-3p, hsa-miR-6506-5p, hsa-miR-6509-3p, hsa-miR-651-3p, hsa-miR-6511a-5p, hsa-miR-6512-3p, hsa-miR-6513-5p, hsa-miR-6516-5p, hsa-miR-652-3p, hsa-miR-655-5p, hsa-miR-660-3p, hsa-miR-660-5p,
hsa-miR-665, hsa-miR-670-3p, hsa-miR-671-5p, hsa-miR-6715a-3p, hsa-miR-6715b-3p, hsa-miR-6715b-5p, hsa-miR-6719-3p, hsa-miR-6720-5p, hsa-miR-6727-3p, hsa-miR-6730-3p, hsa-miR-6735-3p, hsa-miR-6736-5p, hsa-miR-6737-5p, hsa-miR-6738-3p, hsa-miR-6740-3p, hsa-miR-6741-3p, hsa-miR-6741-5p, hsa-miR-6742-3p, hsa-miR-6746-5p, hsa-miR-6747-3p, hsa-miR-6747-5p, hsa-miR-675-5p, hsa-miR-6750-3p, hsa-miR-6751-5p, hsa-miR-6752-3p,
hsa-miR-6752-5p, hsa-miR-6756-5p, hsa-miR-6766-5p, hsa-miR-6771-3p, hsa-miR-6771-5p, hsa-miR-6777-3p, hsa-miR-6778-3p, hsa-miR-6778-5p, hsa-miR-6779-5p, hsa-miR-6780a-5p, hsa-miR-6782-5p, hsa-miR-6783-3p, hsa-miR-6785-5p, hsa-miR-6788-5p, hsa-miR-6791-3p, hsa-miR-6796-3p, hsa-miR-6798-5p, hsa-miR-6799-5p, hsa-miR-6803-5p, hsa-miR-6807-5p, hsa-miR-6808-5p, hsa-miR-6812-5p, hsa-miR-6813-5p, hsa-miR-6819-5p, hsa-miR-6823-5p,
hsa-miR-6828-5p, hsa-miR-6829-3p, hsa-miR-6833-5p, hsa-miR-6835-5p, hsa-miR-6836-3p, hsa-miR-6837-5p, hsa-miR-6842-5p, hsa-miR-6846-5p, hsa-miR-6848-5p, hsa-miR-6849-3p, hsa-miR-6852-5p, hsa-miR-6858-5p, hsa-miR-6859-3p, hsa-miR-6864-3p, hsa-miR-6881-5p, hsa-miR-6882-3p, hsa-miR-6883-5p, hsa-miR-6884-5p, hsa-miR-6886-3p, hsa-miR-6890-3p, hsa-miR-6890-5p, hsa-miR-6893-5p, hsa-miR-6894-5p, hsa-miR-7-1-3p, hsa-miR-7-2-3p,
hsa-miR-7-5p, hsa-miR-7106-5p, hsa-miR-7110-5p, hsa-miR-7113-5p, hsa-miR-7114-5p, hsa-miR-7151-3p, hsa-miR-7158-5p, hsa-miR-7160-5p, hsa-miR-769-5p, hsa-miR-7703, hsa-miR-7847-3p, hsa-miR-7851-3p, hsa-miR-7977, hsa-miR-802, hsa-miR-8052, hsa-miR-8063, hsa-miR-8485, hsa-miR-876-3p, hsa-miR-887-5p, hsa-miR-92a-2-5p, hsa-miR-92a-3p, hsa-miR-92b-3p, hsa-miR-93-5p, hsa-miR-935, hsa-miR-938,
hsa-miR-939-3p, hsa-miR-940, hsa-miR-942-3p, hsa-miR-944, hsa-miR-95-5p, hsa-miR-99a-3p, hsa-miR-99a-5p, hsa-miR-99b-3p

microRNA set: spliceosomal complex assembly (GO:0000245)
